# main bronchus vascular element

Organism: Mus musculus
Source: Alliance of Genome Resources curated wild-type expression
Aspect: anatomical structure

Genes expressed here (1):
- Acta2 (actin alpha 2, smooth muscle, aorta): (TS22, immunohistochemistry) PMID:9636077

Identifier: EMAPA:16852
Parent terms: is a respiratory system vascular element; part of main bronchus
